Transcription factor: ETV5 (ETS variant transcription factor 5)
Species: Homo sapiens
Database: ChEA3 tissue library, skin
Content: genes co-expressed with the factor in samples of this tissue

Co-expressed genes (299):
IGSF11, SLC24A5, ALX1, PTPRJ, MITF, ZNF106, CTXND1, BCHE, GJB1, GPM6B, STK32A, MCOLN3, ST3GAL6, PRKD3, METTL9, EDNRB, QPCT, MYO5A, RXRG, BACE2, ROPN1B, ST3GAL5, RRAGD, HSPA12A, CBX3P7,
CCDC50, CHL1, NLGN1, ASAH1, ANKS1A, PAX3, ZNF704, TYR, FBXO7, FMN1, SLC45A2, LZTS1, S100B, GPR37, MLANA, DCT, TRIM9, CDH19, HPS5, CMTM5, PLXNC1, WDFY1, DSTYK, SORT1, LHFPL3,
NRG3, PCDH7, SLC6A15, IRF4, SGCD, GAPDHS, RLBP1, LGI4, CRTAC1, EXTL1, KAT2B, PDLIM1P4, ACP5, AHCYL2, ETV1, SGK3, HMCN1, TTYH2, GAS7, FAM149A, ATP6V1B2, LONP2, PLP1, LYST, ARHGAP42,
AKAP19, SNCA, GYG2, PTAR1, OSBPL9, GAS2L3, HHATL, ST8SIA6, FARP2, CORO2B, TDRD7, CYTH3, PIR, GNG2, AC093787.1, PTTG1IP, GPNMB, INPP4B, DUSP4, RP11-145O15.2, PAG1, TRPM1, AP1S2, RNF144A, MIA,
SPRED1, RP11-712L6.8, SDCBP, ACCSL, CTNNB1, ATP4B, CPQ, RASSF3, KCTD10P1, FGFBP2, AKT3, UBL3, TRIM2, BCL2A1, NRCAM, SETDB2, CHST11, HKDC1, BAMBI, COL11A2, ITIH6, CYP27A1, H2AC20, MC1R, CHCHD6,
DISC1, ATRNL1, SNX10, CRYL1, MYEF2, CTB-78O21.1, STX7, PHLPP1, MAGED2, F5, HPS4, GPR143, RPA2P1, SEPTIN4, APOE, LIMD1, TRIB2, RP11-521A24.1, DMXL1, ANK2, ZC3H12C, SNX25, SLC23A2, ROPN1, ERBB3,
CREBL2, ADAM23, CYP2U1, NSG1, MXI1, EEIG2, RPL39P29, RPSAP50, GNG7, TDRD3, RP11-361A21.3, BIRC7, SLITRK2, TECTB, CAPN3, DNAI3, MGAT5, GYPC, ATP8A1, RP1-62D2.4, PMP2, TFAMP2, BCAN, ZBTB10, IGSF3,
PRAME, CPN1, OSTM1, PTPRM, MLEC, TMEM204, PMEL, GNS, TMEM229B, ASPNAT, SCARB2, MBP, RP11-386B1.1, SOCS6, PLA1A, OR7E101P, DNAJC13, ARHGAP31, DIP2C, FCGRT, ARHGEF11, APH1B, ELOVL2, PLPPR4, GCNT2P1,
RELL1, TRPV2, MEGF10, CTD-2146O16.1, LHFPL2, ABHD2, CNTN1, ZNF749, KCTD20, PEBP1, TRIM51CP, PACSIN2, SNX30, RP11-10A7.1, ZNF697, GCNT2, SLC2A13, ITPKB, ARRB1, LRRK2, CDS2, CFH, CRYM, ST3GAL4, KCNT2,
HACL2, TRIM51, BCL2, AP3M2, RENBP, MFAP3L, ADGRB3, SLC35B2, LRPAP1, SHC4, GNB4, ANKRD28, CHRM1, MPPED2, RP11-203P23.2, RETSAT, MCHR1, ARNT2, TLE1, STK10, ZNF280A, CRTAP, LINGO2, CHADL, H1-9P,
PLEKHO2, CDK2, RPL10A, HNMT, GLRX5, SOX10, SLC25A4, RPL15, IL17D, LIPT1P1, MAD1L1, FGD4, CRISPLD1, ARSD, BP-21264C1.1, TBC1D16, ST6GALNAC3, TAMALIN, LSAMP, RAB27A, UQCRHP4, PSEN2, PRKACB, CASD1, PRKCE,
PSAP, NKAIN3, GMPR, CTSF, GALNTL6, CADPS2, AMFR, SLC1A4, COLGALT2, RP11-367O10.1, COL24A1, GHDC, TUBB4A, ZFYVE16, OSBPL1A, MLPH, RNF130, CSGALNACT1, RPS8, CABLES1, RP11-726G1.1, PYURF, OPN3, GPD1L
